Organism: Homo sapiens
Source: Enrichr library lncHUB lncRNA Co-Expression
Set type: genes whose expression correlates most with the named gene across public RNA-seq samples
Resource: https://amp.pharm.mssm.edu/lnchub/

Genes (100):
ADCY2 ADCYAP1R1 AHCYL1 AMER2 APC2 ATP1A2 ATP1B2 B3GAT2 BAALC BBS2 CADM4 CCDC163 CDH20 CERS1 CLIP2 CLIP3 CTNND2 DAAM2 DCLK2 DENND2A DENND5A DNAJC18 DPYSL2 DPYSL3 DTNA
FAM107A FAM181B FEZ1 FGF1 FMN2 FRMPD3 GALNT15 GDF1 GFAP GPM6A GPM6B GPRC5B HEPACAM HEPN1 IL17D IQCJ-SCHIP1 IQCK JAM2 KCNJ10 KCNN3 KIF1B KLHL32 LIX1 LLGL1 MAP4
MIR9-1HG MLC1 MRO MTSS2 MTURN NACC2 NCAM1 NDRG2 NIM1K NKAIN4 NTRK2 NTSR2 OGFRL1 PAX6 PCDHGA8 PCDHGB3 PCYT1B PEA15 PLEKHB1 PMP2 POU3F2 POU3F4 PPP2CB PPP2R2B PURG
QKI RAB41 RFTN2 RFX4 RGMA RND2 SALL2 SCHIP1 SCRG1 SLC1A3 SLC25A53 SLCO1C1 SMOX SNN SPARCL1 SYT11 THRA TSC22D4 TTYH1 VXN WASF3 WLS ZBTB47 ZCCHC18 ZHX3

Gene list: LINC01354
